Organism: Homo sapiens
Source: Orphanet rare diseases and associated genes

Associated genes (1):
- SELENBP1 (selenium binding protein 1): disease-causing germline mutation(s), PMID:29255262

Disease: Autosomal recessive extra-oral halitosis
A rare inborn error of metabolism characterized by cabbage-like breath odor with high levels of methanethiol and dimethylsulfide in oral and nasal breath, due to methanethiol oxidase deficiency. Laboratory examination shows elevated levels of dimethylsulfide, dimethylsulfoxide, and dimethylsulfone in blood, cerebrospinal fluid (CSF), and urine.
Identifier: ORPHA:562538
Parent terms: is a Disorder of methionine cycle and sulfur amino acid metabolism
